# polyprenyl diphosphate synthase complex

Organism: Drosophila melanogaster
Source: Gene Ontology annotations
Aspect: cellular component
Evidence codes: IBA biological aspect of ancestor

A complex that possesses polyprenyl diphosphate synthase activity involved in the synthesis of the isoprenoid chain of ubiquinone whose length varies between organisms.

Genes annotated directly (2):
- Pdss2 (Decaprenyl diphosphate synthase subunit 2): part of, IBA
- qless (qless): part of, IBA

Further genes annotated to more specific terms (2):
Tango14, Dhdds

Identifier: GO:0032476
Parent terms: is a transferase complex
Child terms with annotated genes: heterotetrameric polyprenyl diphosphate synthase complex (2); dehydrodolichyl diphosphate synthase complex (2)
